# regulation of circadian sleep/wake cycle, sleep

Organism: Xenopus tropicalis
Source: Gene Ontology annotations
Aspect: biological process
Evidence codes: IEA electronic annotation

Any process that modulates the frequency, rate or extent of sleep; a readily reversible state of reduced awareness and metabolic activity that occurs periodically in many animals.

Genes annotated directly (1):
- parp1 (poly(ADP-ribose) polymerase 1): acts upstream of or within, IEA

Identifier: GO:0045187
Synonyms: regulation of sleep
Parent terms: is a regulation of circadian sleep/wake cycle
Regulates: regulates circadian sleep/wake cycle, sleep
